MP_DECREASED_FEAR_RELATED_RESPONSE
Mus musculus, MSigDB 2026.2.Mm, Mammalian Phenotype Ontology

reduced emotional response related to anticipation of specific pain or danger

Exact source: MP:0003460

Members (48):
Gabbr1 Arsg Disc1 Il33 Ptch1 Ryr3 Nps Grin1 Arx Arc Tnc Atp1a3 Plppr5 Vrk3 Trpa1 Gm2a Tlr3 Naglu App Esr1 Sp4 Thop1 Kcnt1 Camkmt Kalrn
Bace1 Trpc5 Fxr2 Gabra1 Tacr3 Bex3 Chrnb2 Adra1b Gtf2ird1 Map2 Slc2a1 Rnf180 Atp6v1b2 Git1 Htr2c Grik2 Tmem35a Gabbr2 Otc Zfp142 Phf8 Nr4a2 Fmr1
